5'-deoxynucleotidase activity
Pseudomonas aeruginosa PAO1, Gene Ontology annotations

Catalysis of the reaction: a 2'-deoxyribonucleoside 5'-phosphate + H2O = a 2'-deoxyribonucleoside + phosphate.

Identifier: GO:0002953
Parent terms: is a 5'-nucleotidase activity
Aspect: molecular function
Evidence codes: IBA biological aspect of ancestor; IEA electronic annotation

Genes annotated directly (1):
- PA1878 (hypothetical protein): enables, IEA; IBA
